cell trailing edge
Homo sapiens, Harmonizome dataset COMPARTMENTS Text-mining Protein Localization Evidence Scores

The area of a motile cell opposite to the direction of movement. (Gene Ontology, GO_0031254)

Set type: cellular component
Association: protein-cellular component associations from automated text-mining of biomedical literature
Measurement: association by text-mining

Genes (104):
ICAM3 MSN EZR RDX SELPLG ICAM1 CXCL12 CD44 FLOT1 CTSZ ZBTB20 FLOT2 SPN RHOT2 OR10A4 SYTL5 PAG1 CDC42 LPAR2 ITGAL ORAI1 SEPTIN5 POLE LPAR4 VAV1
RAC3 ITGAM RAC1 SELP SELL ICAM2 IL15 BST1 CCR2 DPYSL2 CCL21 CCR7 SHARPIN TUBA1B KIDINS220 VCAM1 AKT1 PIP5K1C SYK SHPK ARHGEF2 RHOT1 MYLK CTSK SNX27
STIM1 PLCB2 CD4 PSTPIP1 BICD2 ISL1 DNM2 SRCIN1 PLSCR1 SYNE3 CD34 SWAP70 MCF2 TRPM4 MYH9 C5AR1 MAZ MST1 PKN1 FYB1 FCGR3A PLAUR VCL ITGB2 FN1
SDC1 NHERF1 HAX1 OSGEP SLC25A16 RAB27A SELE GYPE CNOT1 GPC1 PAK1 MARCKS ITGA5 WAS SFTPA1 CXCR5 MCM6 STX8 SRC RAB27B CCR5 PRIMA1 SYT7 ITGB1 CXCL8
LEPR CLTC MAPKAPK2 KCNN4
